Organism: Homo sapiens
Source: Enrichr library Rummagene signatures
Set type: gene sets mined from supplementary tables of open-access papers
Resource: https://rummagene.com/

Labelled down (1107):
EP300, DAB2, PRKCD, OSTF1, API5, UBE4B, HDAC1, PATL1, NELFE, CAAP1, POP1, ESYT1, BLOC1S3, MIA3, TUBA1A, GPN1, ZNRF2, RGS14, RPS6KC1, PCYT1A, ANXA2P2, PTDSS1, SAC3D1, CNOT2, MVP,
KDM1B, ATP2B1, PHRF1, ACIN1, H3C15, DDX51, FNBP1L, WDR20, CDK12, NUCLEOLIN, PRPF38B, BNIP3L, MARCKSL1, LRRFIP2, LPXN, DNLZ, CNKSR3, LSP1, DOCK2, FNTA, CALHM6, RBM14-RBM4, RAB11FIP1, RAB12, FGD5,
CMKLR1, ARFIP1, SRSF7, RUBCN, KCNAB2, EPRS1, NDRG1, DHX29, RASSF2, PSD4, PRPF31, CPSF7, CIC, RFFL, CYBRD1, MARF1, FKBP15, DDX46, SRSF6, TMEM51, MICAL1, TACC1, ATP5F1B, SASH1, CUL4A,
VIPAS39, RNF213, EFHD2, HNRNPA2B1, MTMR3, CLASP1, ATP2B4, PTK2B, BIN1, BCL3, PDLIM4, TRAFD1, PAG1, SPECC1, CDK11B, HDAC4, EIF2A, USP20, YBX1, DOP1B, SRRM1, CLN6, FHOD1, PPP1R9B, STRN4,
MBP, HNRNPC, RAPGEF1, PARP4, TGOLN2, GRAMD1A, EIF4B, N4BP1, MAP3K2, ACSS2, SLC2A6, PCBP1, MRE11, ARHGAP4, PRKAR2B, MEF2A, TBC1D25, H3C13, SENP3, VSIR, RPL23A, NADK, ARAP1, ATF2, MFAP1,
MED24, SH3BP2, PALM2AKAP2, NCOA6, GOLM2, CDK7, SP1, TANC2, CBX3, OTUD4, CCDC97, DNTTIP2, ACAP2, ETV3, ARHGEF12, SASH3, HNRNPUL2, G3BP1, SEC16A, MACF1, ZMYM4, UBXN7, CARHSP1, PALLD, RPRD1B,
ERC1, CASC3, TMCC1, FUNDC1, MOB1B, NSD3, ASAP1, LMNB2, FOXN3, ARHGAP27, AHCTF1, SLIRP, SSR1, SH2D3C, FAM53B, RANBP3, FERMT3, ZFP91, SAMHD1, AFTPH, PTPRC, LARP4B, NUFIP2, KTN1, JADE3,
SRP72, ITSN2, ZDHHC5, KCTD12, RIPK3, YAF2, PDCD4, SEC62, BCKDK, SEPTIN2, SAFB, LARP7, FIP1L1, SRC, ARHGAP17, CD2AP, DOCK11, NIBAN1, CDKN1B, PHKA2, PACS1, NEMF, STX12, FMNL3, GPR157,
GPA33, NAA25, TJAP1, TOMM34, EIF3CL, DYNC1LI1, TAOK3, LBR, ABCF1, BRAF, HNRNPCL1, EIF3G, PIK3AP1, PNN, ZC3H14, SLC16A1, HECTD1, BAZ2A, TBC1D15, YTHDC1, PIGR, LARP4, FGD3, SLC39A7, CHAF1B,
UBAP2L, RFTN1, SAMD1, TMX1, RSL1D1, FILIP1L, SLK, PTPN12, ADRB2, PIK3R6, SPG11, SON, ANXA2, ARHGAP9, PURB, MARK2, U2SURP, PEAK1, LARP1, MYO1F, LRWD1, PPP1R12A, ALDOA, LEO1, TCEAL5,
BAG6, SETX, TUBB4B, USP7, TBC1D10B, CDYL, TRIM33, SFT2D1, SUB1, PPIL4, CAP1, MACROH2A1, IRF2BP2, CEBPZ, CCM2, ARHGAP21, EDC3, BCCIP, HMGN3, PRKAA1, PCM1, C2CD5, HSP90AA1, NOC2L, PGRMC1,
PDAP1, PIK3R5, PRKD2, GAK, RBM25, PLA2G4A, SERINC1, CLIC1, SGTA, ARHGAP35, PLXDC2, ZNF316, SQSTM1, CEP170, HNRNPU, PAXX, CTNNB1, EPB41L3, NUP88, ZBTB17, ATRX, SLC4A2, DAPK1, EHBP1L1, DDX24,
GPR34, SET, PPIP5K2, GIGYF2, MAP7D1, OSBP, SMC4, EIF5B, SNRNP70, ZCCHC8, TAGLN2, PRKAR1A, OXSR1, EXOSC7, GPR183, MCOLN1, SSRP1, LSM14A, ELF4, ZNF592, BCLAF1, CLIP1, SAMSN1, CCNYL1, MTMR10,
STX4, NELFB, IGF2BP1, POLD3, POLR1F, IQGAP2, CLASP2, SCAMP3, CCDC6, ATP7A, PTAFR, SRFBP1, ANAPC1, DDX55, SUDS3, TFIP11, SFSWAP, CDC42BPB, CCNL2, SEPTIN6, RNF20, SAMD4B, TMEM245, UFL1, BCL10,
SSH1, IRAG2, MSN, LILRA3, GRIPAP1, DENND4C, TRAPPC10, CYFIP1, STIM1, NDRG2, H1-4, ARHGEF2, CTR9, BCOR, CCR1, PRPSAP1, MYCBP2, U2AF1, KIF2B, RAB7A, ARNT, ARHGEF6, ABI1, MINK1, TP53BP1,
LAIR2, KIAA1191, ERF, FYB1, RPRD2, ZC3H13, EPS15L1, RALGAPA1, MAP3K11, DTX3L, KRI1, BUD13, UTP18, PWP1, SMARCC2, AKT1, MAP3K1, ZFR, AFF4, CAD, PEA15, RIPK2, TOMM20, SRSF2, PI4K2A,
DDX54, ADAM19, DDX3X, PKD2, FAM234B, REEP4, ITPRID2, RSF1, TBC1D1, ZFC3H1, NRDC, ARHGAP45, SRSF1, RAPH1, LMO7, FFAR2, STRN, PPP4R3A, PGM1, SH3BP5L, PRKAB1, AIF1, CCNYL2, MRPS16, RB1,
LAMA5, PDXDC1, KDM2B, VIRMA, CSTF3, EMSY, NISCH, VPS4B, WAPL, TLE3, ETV6, ZMYND8, CCDC88A, ZNF22, AKAP8, PDS5B, DMD, MED1, XRN2, SETSIP, LYN, TBC1D5, CHD1, BAZ1A, MCF2L,
PLCL2, DOK3, STK11IP, ZC3HC1, PDS5A, RELL1, CRTC3, BCKDHA, PSMA3, EIF5, RBM15, RER1, RCC1, SGPP1, MTDH, ILF3, NSUN2, RCOR1, ANP32B, LILRB1, DCAF8, RIC8A, AHNAK, HDGF, SNX2,
GIT2, ZYX, UNC13D, PNKP, FCHO2, KIF21A, ATXN2L, ATN1, HTT, WAC, TRPM2, GRAMD4, PPFIBP2, ADGRE1, KIAA0930, IVNS1ABP, ERCC5, MDC1, HMGN1, DTD1, RBMX, CFL1, BOD1L1, MYL9, LILRA6,
VASH1, EIF2B5, RTN4, HERC1, SRPK2, RIPOR2, WDR37, GPBP1, PRKCA, PAK2, C3AR1, KIF1C, ANP32A, PFKFB3, PARP12, PDIA6, HCFC1, ZC3HAV1, ABL1, TBC1D2B, RIC1, CLIP2, ADAP2, CIRSR, APOBR,
NOP56, LRMDA, MAP1S, CTNND1, SIGLEC6, UNC93B1, MYO5A, PPP1R7, WRAP53, DYRK1B, MON2, PSMD2, JUND, RRAGC, MGMT, MAP4, PKM, PRKAR2A, SEPTIN9, PVR, SETD1A, SLC43A2, SMN2, GORASP2, IRF2BP1,
PCF11, CSRP1, DDB2, ANKLE2, FRYL, FAF1, ATF7IP, IRF2BPL, TYROBP, SNIP1, MSL2, H3C14, TNS3, RAPGEF6, DDX23, CCDC12, DNHD1, TOP2B, GTF2I, SNX1, PPIG, HNRNPCL4, HMGB1, CEP43, RASAL2,
USP39, SERF2, AMPD3, DYNC1LI2, TOR1AIP1, HDAC7, ZBTB7A, PHF8, ARID1A, IL16, SMCR8, PI4KB, CNOT12, TLE4, HNRNPA1L3, RSRC1, CANX, TRRAP, THEMIS2, GTF3C2, PANK2, PBRM1, SLC9A1, TFEB, WIZ,
LILRA2, EIF3B, NDRG3, CFAP44, PRP4K, WASHC2A, SPP1, BSG, IQGAP1, DENND4B, LILRA4, LASP1, SLC29A1, HDAC2, OGFR, RRBP1, HMGA1, AKAP8L, NHERF1, SLC4A7, ARFGEF2, WASHC2C, ZFP36L1, ENSA, RBMX2,
NCK1, STUB1, CDK16, NUP98, GPATCH8, NPM1, MCM2, FNBP1, RNPS1, MORC2, SRF, PPP1R2, SUZ12, SCAF1, RAD9A, TRIM28, SUFU, SUGP1, VPS50, SRSF5, PML, EP400, TRAF1, PXN, GAB2,
ARAP3, TOM1, PREX1, USP14, RSPH3, LMNA, DPYSL2, IGF2R, GAPVD1, ACLY, MTA2, TRPT1, INTS1, ABTB2, TXLNA, LILRA1, SMN1, TFPT, SUN2, RAB3GAP1, ARAF, USP9X, NIBAN2, RAB14, CCDC88B,
NFATC2, EPB41L2, DNAJB6, TBC1D9B, PAK1, RANBP2, PRAM1, PGRMC2, EVI2B, HNRNPA1L2, PNISR, HERC2, MVD, MEF2C, MPP1, HNRNPD, HNRNPK, CBX1, PFKFB2, AAK1, EML3, IL1RAP, SLC12A6, SLTM, IL1A,
NUCKS1, PCNP, DHX16, FARP1, H1-10, PDHA1, TTLL12, PBDC1, SAP30BP, PTPN6, MESD, SSR3, DPF2, MICALL1, ABCC1, SHTN1, RPTOR, SMARCAD1, ALG3, MARCKS, SF3B2, AP3D1, HIRIP3, SF1, BPTF,
EEF1B2, LYAR, CTNNA1, TRIP12, RBM34, SYNRG, WDR44, ZNHIT3, PRCC, HCLS1, HMGCS1, BACH1, HMGA2, SMARCA5, EHD1, CHD2, TRERF1, NCBP1, PLEKHG3, TPD52, NAP1L4, ARHGAP25, MBD2, EPB41, WNK1,
SRSF11, HSP90AA4P, TPD52L2, LST1, BAZ1B, SOWAHD, BNIP2, RBM39, TBC1D22A, NUP153, ATL2, TERF2IP, LCP1, ARRB1, PPP1R2P1, MRTFA, PKN1, LILRB2, STX7, NCF4, SIRPA, PUM2, HIVEP3, MAPK3, EXOC1,
GTF2F1, AP3B1, TWF2, WIPF1, RAD23A, HPS5, AGPS, RALY, PRRC2C, THUMPD1, MYO18A, MCRIP1, SH2B2, CHD8, SIN3A, MARK3, NAGK, POGZ, CXCR4, MCMBP, TJP2, TOM1L1, NF1, VIM, LUZP1,
DOCK4, PHF2, ARMC10, GYS1, SH3BP1, MYSM1, ARHGAP30, FXR2, EEF1D, CDKN2AIP, GMIP, TRAPPC14, TRIM36, TRAM1, COPB2, ARHGAP12, LIMD2, CD33, MATR3, RBBP6, CAMK1D, FCER1G, TMPO, DOCK8, ABL2,
BLNK, TKT, IWS1, ZRANB2, FMNL1, SP100, RALBP1, RPLP0P6, PUM1, HNRNPCL2, PIEZO1, TRIP10, SCAMP2, PGAM4, SERBP1, CARMIL1, UBL7, PLEKHO2, NFATC2IP, VAMP4, CYBA, CCNY, FTH1, ZNF148, STARD3NL,
CCDC86, SIPA1, ARHGAP1, PYHIN1, KDM1A, MADD, MLLT1, BIN2, LCP2, EVL, SMC3, FLII, PPP1R10, SRSF4, HSP90AB1, MPHOSPH8, HNRNPA3, RNF14, NOLC1, CCNK, CGN, STARD10, PLCB3, SF3A1, TSC2,
UBE2O, H1-5, SNX5, SDE2, PABIR1, MAST2, SRRM2, PAK4, ANP32CP, SPN, MKI67, NOP58, NACA, CDK17, SKAP2, EEF2, PHACTR4, BZW1, ELMO1, USP15, EAF1, DBNL, PRAG1, MON1A, RNF113A,
NIPBL, DEK, SH3KBP1, RPAP3, TIAM1, NCK2, ZC3H4, PGM2, RBM12B, SZRD1, PSIP1, WTAP, RASAL3, APC, SSBP1, MECP2, GPAT3, ZNF609, DKC1, BRD4, B4GALT1, CCR7, CHD4, SLCO2B1, ACTB,
SPAG9, PGK1, RPS6KA1, POLR2M, TAGAP, EML4, SP110, SEC31A, ITGAV, ZNF687, DENND4A, N4BP2, TNFAIP3, KHDRBS1, CDS2, RPLP2, PGAM1, RBM17, LIN28B, VASP, CTPS2, VAPA, AKAP13, EDC4, PPP1R2B,
RNF103-CHMP3, DSP, IPO5, C2CD2L, FRMD4A, DNAJC5, SVIL, MBD1, AKAP11, PAGR1, TP53I11, STMN1, TMEM184B, CCNYL3, HNRNPUL1, UBA1, SLAIN2, RABEP1, CKAP5, OSBPL3, PYGO2, CDC42EP3, SLC8A1, GIT1, MKNK1,
PTBP1, APPL1, OSBPL11, CMTR1, SELPLG, ALOX12, ZNF106, GPHN, LILRB5, GTPBP1, MYO9B, ZFYVE26, DDX21, GRAMD2B, ELF1, ARHGEF7, NHSL3, DVL3, VDAC1, SRGAP2, ATP6V1G1, STK10, USP24, SEC22B, OGFRL1,
GTF3C3, CX3CR1, CCNT2, LSR, IFIT3, USP10, PELP1, AFDN, SLCO4C1, MEPCE, TBC1D4, PCIF1, LPAR1, TCOF1, HNRNPH1, CHMP3, MEFV, RBM14, FMNL2, SH3PXD2A, DOCK10, PPHLN1, CHAMP1, PXK, MTOR,
CARD9, RALGAPA2, MYH9, KIAA1143, ABCC4, PPP1R18, PSME3, TCEA1, TFE3, BMP2K, PTPN7, TMCC2, CD74, HNRNPA1, TACC3, UNC5B, GAB4, APBB1IP, TAB2, EIF3C, ZC3H18, FBL, CWC22, APEH, HSP90AB3P,
FNBP4, JUNB, PLEK, GPALPP1, ABR, NCOR2, PHF6, CD44, SNX17, CAMSAP2, WDR55, MAPRE1, SNW1, LPAR5, NSRP1, PIKFYVE, RAF1, HEXIM2, CDK11A, SSB, ANO6, LAIR1, PACSIN2, EIF4ENIF1, STIM2,
SLC16A3, RPS6KA3, RPS6, SIRT2, GTF3C4, ACACA, SLC1A4, YY1, SPTBN1, PDXDC2P, RTN1, MNDA, GPRIN3, LAT2, ADD3, RCSD1, PTPN23, DHCR7, BABAM1, IL17RA, RPLP0, ITGB2, CLNS1A, GPSM3, RPL14,
PRPSAP2, NFKBIE, F11R, XPC, CAMK1, RAP2A, THRAP3

Gene list: PMC10350077-media-8.xlsx-Controls LPS Enriched Down KEGG-Gene Symbol
Study: PMC10350077
